Organism: Schizosaccharomyces pombe
Source: PomBase single-locus phenotype annotations

Genes whose perturbation gives this phenotype (1):
- cap1 (adenylyl cyclase-associated protein Cap1): cap1delta::ura4+ (partial_amino_acid_deletion, Not assayed or wild type, microscopy) PMID:1550959

Phenotype: abnormal ascus development
A developmental process phenotype in which ascus development is abnormal.
Identifier: FYPO:0000680
Parent terms: is a developmental process phenotype; is a abnormal phenotype
